Curated Gene Ontology annotations of one organism
Evidence codes: ISS sequence or structural similarity

mitochondrial inner membrane (cellular component, GO:0005743)
- MT-CYB (Cytochrome b): located in, ISS

Organism: Sorex coronatus
